# L-tryptophan transmembrane transport

Organism: Gallus gallus
Source: Gene Ontology annotations
Aspect: biological process
Evidence codes: IEA electronic annotation

The directed movement of L-tryptophan across a membrane.

Genes annotated directly (1):
- SLC7A5 (solute carrier family 7 member 5): involved in, IEA

Identifier: GO:1904556
Parent terms: is a tryptophan transport; is a L-alpha-amino acid transmembrane transport
